Organism: Mus musculus
Source: miEAA, miRWalk GO mature

microRNAs (5):
- mmu-let-7b-5p
- mmu-miR-146a-5p
- mmu-miR-17-5p
- mmu-miR-26a-5p
- mmu-miR-34a-5p

microRNA set: GO0070986 left right axis specification
